Organism: Mus musculus
Source: CellMarker 2.0
Tissue: Retina
Condition: normal

Marker genes (2):
- Bgn (biglycan): experiment (PMID 35191836)
- Mgp (matrix Gla protein): experiment (PMID 35191836)

Cell type: Anterior segment cell, Retina
Papers: Diversification of multipotential postmitotic mouse retinal ganglion cell precursors into discrete types. eLife 2022 (PMID 35191836)
